# IRF8 (interferon regulatory factor 8)

Organism: Homo sapiens
Source: ChEA3 tissue library, retina
Content: genes co-expressed with the factor in samples of this tissue

Co-expressed genes (300):
IGHV3-7, IGHV1-2, IGHV1-18, CXCR1, IGHV3-21, CCL8, HBA1, IGHV4-34, C2CD4B, IGHV3-72, IGHV3-30, IGKV1D-39, IGKV2D-29, IGHG4, MMP12, IGHV3-15, IGHJ1, DUX4L4, RP11-120K18.3, AC137527.2, RP1-229K20.5, DUX4L7, TRDV1, HBB, AQP9,
BATF, RP11-515C16.1, IGHV2-70, TREML5P, CCL18, RNASE6, TRAV6, IGKV2-29, ARC, HSPE1P18, IGHV4-59, CD300A, NEK4P2, HBA2, ASNSP6, OR10AE3P, SPIC, IGHV2-5, CCL4L2, FCGR3A, CH17-60O17.5, RP11-450H5.3, IGHV4-39, MS4A4A, MED15P3,
MS4A7, IGHV3-33, TRIM51G, IL18RAP, GOLGA5P1, NOD2, CCR1, IGKV1-27, PCDHA14, PRAMEF34P, IGKV2-24, TMF1P1, RP11-401E14.3, SFRP4, CD300LB, CD14, COL3A1, IGHV6-1, THBS2, IGHV1-69-2, ACKR4, IGHM, AC006499.2, UBTFL7, RHBDF1P1,
TIFAB, CH17-60O17.7, IGHG1, LA16C-349E11.1, IGKV6D-21, IGKV1-5, CD80, RP11-425D10.1, HM190170.1, FOLR2, IGKV1-33, PLEK, RP11-196I18.2, FCGR1CP, LRRC30, CD53, SMG1P5, TPSG1, LAPTM5, RETN, PPP4R4, CROCC, THEMIS2, CTSG, CLEC4D,
TRIM49B, HLA-DRB4, NCF1B, TRIM49D1, SSU72L1, NLRP6, RP11-618K16.4, CILP, FHOD3, ADAMDEC1, TAGAP, TPSAB1, C1QB, IGKV2-30, RP11-386D6.3, AOAH, CACNA1S, RAD51AP2, PLCB2, CACNA1B, CXCL10, SALL1, PSTPIP1, PRAMEF12, SLA,
CCL13, PLEKHG7, CEP164, TBC1D28, TRGC2, C1QA, MSR1, COL15A1, DOCK9, WNT2, PIK3AP1, AC005178.1, ZNF750, C1QC, RP11-465I4.3, RP11-34E5.4, VCAM1, LCN6, DUX4L8, CACNA1H, SDS, CLEC10A, GPR6, RP11-432M8.12, SPI1,
TRBV4-1, GLCE, GPHN, A2M, SLC1A2, RP11-689E3.2, MRC1, CD209, ALOX5, HK3, LRATD1, ST8SIA3, HSPA7, RP11-752G15.4, UBE2Q2P6, DUX4L20, DUX4L22, DUX4L23, DUX4L24, CYCSP8, TRAJ37, CD5L, COX6CP17, IGKC, DOCK8,
RP11-720N19.1, AC006499.3, TRIM49C, RP11-622J9.1, CH17-224D4.1, IGKV4-1, P2RX1, SLC12A2, ZNF516, IGKV1-12, GRHL1, LARP1BP2, EPHA10, FMN2, RPS6KL1, AVPR1A, JCHAIN, SLED1, HCLS1, GUCY1A1, FERMT3, RP11-107K17.2, TIPE2, TMOD2, TNFRSF4,
BCL2A1, EMILIN2, HLA-DRB1, PSMA8, FAM135B, DICER1, CAMKK1, AC073850.6, AHI1, LRRK2, SPRY1, PITPNC1, IGHV4-61, CCDC3, IGKV2-28, XXBAC-BPG116M5.17, RP11-331H13.1, KCNB2, PCDH12, NOS2, RP11-19H6.1, EDNRB, RSAD2, RP11-505O17.1, SSU72L3,
GRK4, KATNIP, TMEM204, TRAJ9, GIMAP1-GIMAP5, LMO3, CTSS, AKAP9, FCER1G, ENOSF1, SMCHD1, SPARCL1, C7, GNLY, TLR1, FABP4, ANKRD12, LY75-CD302, ATP5F1A, CCSER1, PTGS2, SLC8A1, CCDC92B, SELE, TRAJ25,
LSP1, TNXB, GALNT15, AKAP13, IGHA2, CCL15-CCL14, GAMTP2, TRAV8-6, DMXL2, THBS4, NPPC, ZDHHC4P1, CD36, RP5-1003J2.4, CYTH1, PI16, CORO1A, CD163, LRFN2, MFSD11, TMED8, RP11-57A24.2, NBAS, CD1D, EGLN3,
MNDA, C5orf58, TRAJ29, VAV3, HYDIN, RAPGEF5, SOX7, HLA-DRA, ZNF727, RELCH, TNFAIP6, LDLRAD4, CBLN1, TNRC6C, ACSL6, RAMP3, ADCY5, TRAJ17, PEX5L, ACVRL1, HLA-DPB1, MYO1G, OTP, RANBP2, MXD1
